Organism: Homo sapiens
Source: ChEA3 tissue library, liver
Content: genes co-expressed with the factor in samples of this tissue

Co-expressed genes (300):
MTCO2P32, POTEB2, COX5AP2, RP11-536C10.10, OR52E1, RP11-928F19.3, OR8B8, OR8A1, AL022344.2, RP11-294C11.9, OR5M3, OR6C74, AP1S2P1, PRAMEF26, OR11H3P, OR5G4P, RP11-294C11.11, PIN1P1, RP11-433A19.2, RP11-536C10.26, RP11-350E12.6, HOMER2P2, SAMD4A, RP11-294C11.7, PSG4,
CTD-2311B13.10, ANKRD26P1, RPL23AP68, SPATA31C2, NRBF2P2, OR8G7P, RP11-556O9.4, RP11-536C10.13, RNASE1, PSG8, OR8B5P, HDAC1P1, C1orf94, SAGE4P, OR51R1P, RP11-432I13.6, COCH, RP11-318K12.1, CUL4A, RP11-713C19.1, SOS2, VCPKMT, NENFP1, PRAMEF8, KRT40,
AC016292.3, DMAC2L, MORN5, UBE2U, RFPL4AL1, POTEG, RPSAP32, RPSAP55, AC092106.2, RP11-564P9.1, ANKRD20A8P, KRTAP4-1, GMFB, CCL13, POU2AF2, RP11-232L2.1, CGRRF1, EIF4E1B, RP11-603B24.6, CHCT1, SUPT20HL2, CYCSP55, OR8G2P, MED15P4, OR8G1,
TUFMP1, GRPEL2P2, SPATA31C1, RP11-87N24.1, HLA-T, RPL23AP93, OR52K2, OR8R1P, MAGEA8, LCE3D, OR6W1P, NFU1P1, TREM2, FLYWCH1P1, LPAR3, RPL18AP8, TM4SF19-DYNLT2B, RP3-363L9.1, RP11-365D23.2, RPS6P8, FAM9C, RPL21P66, RNF113B, PRAMEF7, RP11-40B20.1,
RP11-191L9.5, HNRNPCL3, LAMP1, RP11-1033H12.3, OR52N3P, RP11-1379J22.7, L2HGDH, OR8B7P, AC007390.4, AC073464.11, RP11-757H14.2, PRAMEF9, HLA-DRB1, IL4I1, GRTP1, EEF1B2P1, ATP11A, BCLAF1P1, AF277315.13, OR11H13P, HMX2, AL050303.11, C5orf58, ARHGAP42P1, CTD-2530H12.5,
TUBGCP3, AC008132.14, RP11-1134I14.4, C1GALT1P1, MED15P9, AC005229.5, GAP43, MTND6P18, RP11-690D19.1, RP11-174E22.2, HORMAD1, NXF2B, PIEZO1P2, HNRNPCL4, MAGEA10, SOCS5P5, AC144838.3, MMP12, C12orf56, OR51B2, HLA-DRB4, RP11-249L12.1, LDHBP1, MTND2P11, HMGN2P32,
POTEH, RP11-640N20.9, BRDT, TRBV7-9, PPIAP19, ANKRD10, CT45A1, RP11-566K19.11, TNMD, NPFFR2, MAEL, FMR1NB, MAGEA9B, PPIL1P1, RP4-654H19.2, AC097713.5, CEACAMP10, DBNDD2, POTEI, MTND6P5, RPL30P15, OPN4, RPL7L1P4, SPCS2P1, CSAG1,
PTHLH, U40455.1, FCGR1A, RFPL4B, OR8B2, OR8B9P, PSMC6, CT45A3, RP11-1H15.1, CYP4F32P, TUBB4BP7, MKRN9P, IFITM2, DSCR8, SHISA2, H2AB3, RP11-777B9.1, CICP19, RP11-402L1.12, NANOGP5, ST13P15, CTAG1A, PCID2, PPIAP30, RP5-1047A19.6,
HIGD1AP17, RP11-443F16.1, CSAG2, PAGE2, SSX3, ZMYND10, RP5-875H3.2, MAGEA2, LYZL4, RP11-126O22.10, CTBP2P8, RP11-493E3.1, SNX18P10, NXF2, HLA-DQB1, OR51B5, AC009517.2, TRBV15, OR8B6P, THAP12P8, PPP2R5C, RPL5P28, CGB2, HLA-DOA, NACAP8,
GAGE12C, GAGE12D, PFN1P9, MBNL2, SLC9D1, ANKRD30BP3, WDR54, NAGK, CT45A5, VCX3B, ZBTB8OSP2, POTEM, RP11-58K22.2, AC090453.1, RAP2A, PRSS21, MAGEA6, IL18BP, RP3-415N12.1, MCTS1, SYCE1, SNX18P4, HTR3A, HLA-DPA1, SNCG,
TLR7, PNMA5, TRIM60, RP11-115C21.4, AC104651.3, SLC22A13, CTAG1B, ERCC6L, PSG9, STK32A, RP11-613H2.2, UGGT2, RASSF9, RPS14P4, LY96, AC006978.6, C5orf46, RPS15AP6, DNAJC19P6, TREM1, MSR1, AC008753.3, MAGEA12, RNASE6, KCNQ3,
RPS5P2, C1orf216, RHOXF2, ELAVL4, SPATA31E1, CLDN10, PSG7, UPP1, FAM218A, GPAT2, RP11-798K23.3, NME6, MTCO2P19, SLAMF9, SMIM12P1, GOLGA8T, INF2, RP11-402P6.13, TCF3P1, GS1-257G1.1, PPP1R2P4, LAIR1, MAGEA4, RP11-402P6.12, NGB

Transcription factor: MYOD1 (myogenic differentiation 1)
